Organism: Mus musculus
Source: TFLink, small-scale evidence

Targets (4):
- Gata4 (GATA binding protein 4): chromatin immunoprecipitation assay, inferred by curator [GTRD, TRRUST]; PMID 16199874, 16603706, 29087512, 27924024
- Gata6 (GATA binding protein 6): chromatin immunoprecipitation assay, inferred by curator [GTRD, TRRUST]; PMID 16199874, 29087512, 27924024
- Mmp10 (matrix metallopeptidase 10): inferred by curator [TRRUST]; PMID 29087512, 22079635
- Nppa (natriuretic peptide type A): inferred by curator [TRRUST]; PMID 16199874, 16603706, 29087512

Transcription factor: Hey2 (hairy/enhancer-of-split related with YRPW motif 2)
